Organism: Homo sapiens
Source: Enrichr library HuBMAP ASCT plus B augmented w RNAseq Coexpression
Set type: marker genes of a cell type
Resource: https://hubmapconsortium.github.io/ccf-asct-reporter/

Genes (102):
CD8B, IL16, LY9, SLA, GIMAP4, ZNF683, DOK2, GNLY, EVI2B, SIRPG, SLAMF6, PTPRC, SLA2, CD96, ITGAL, CD5, CD53, LTB, C11orf21, GIMAP2, ICOS, ZNF831, SNX20, CD3G, ZAP70,
CD300A, CYTIP, GZMA, AOAH, TBX21, CD3D, KLRB1, NLRC3, LCP2, GMFG, P2RY10, IL12RB1, CYTH4, CTSW, ARHGAP30, CST7, C16orf54, SH2D1A, IL18RAP, CD52, CD2, KLRK1, UBASH3A, SLAMF1, ITK,
CCL5, BIN2, NKG7, TRDC, IL2RG, GZMK, SASH3, CD48, TRGV10, THEMIS, GZMH, ARHGAP9, SCML4, NCR3, IL10RA, CD244, GPR171, CD6, TRAC, TNFSF8, MYO1F, IL2RB, GBP5, PSTPIP1, TIGIT,
CD247, HOPX, FASLG, CD3E, PRF1, GIMAP5, KLRD1, GIMAP1, GRAP2, SELL, GZMB, TRBC1, DPEP2, PYHIN1, S1PR4, JAML, IFIT3, CD40LG, CXCR3, TRAF3IP3, TRGC2, TAGAP, GIMAP7, TRAT1, FCRL6,
GPR65, GIMAP6

Set: Cd8 T Cell Effector Memory Cd45Ra (id:104)
